Organism: Sus scrofa
Source: Gene Ontology annotations
Aspect: biological process
Evidence codes: IEA electronic annotation

Genes annotated directly (1):
- HAVCR2 (hepatitis A virus cellular receptor 2): involved in, IEA

GO term: negative regulation of interleukin-3 production
Any process that stops, prevents, or reduces the frequency, rate, or extent of interleukin-3 production.
Identifier: GO:0032712
Synonyms: down regulation of interleukin-3 production; down-regulation of interleukin-3 production; downregulation of interleukin-3 production; negative regulation of IL-3 production
Parent terms: is a negative regulation of cytokine production; is a regulation of interleukin-3 production
Regulates: negatively regulates interleukin-3 production
